Set: abnormality of the femur
Species: Homo sapiens
Database: Harmonizome dataset GWASdb SNP-Phenotype Associations
Description: Abnormality of the femur. (Human Phenotype Ontology, HP_0002823)
Link: http://jjwanglab.org/gwasdb/gwasdb2/gwasdb2/go_trait/HP:0002823
Set type: phenotype
Association: gene-phenotype associations by manual GWAS curation
Measurement: genetic association by data aggregation from genome-wide association and other genetic association studies

Genes (71):
- NRCAM (neuronal cell adhesion molecule)
- RTP3 (receptor transporter protein 3)
- LRRC2 (leucine rich repeat containing 2)
- CYP2C8 (cytochrome P450 family 2 subfamily C member 8)
- LINGO2 (leucine rich repeat and Ig domain containing 2)
- UMOD (uromodulin)
- TRAPPC9 (trafficking protein particle complex subunit 9)
- HK2 (hexokinase 2)
- SPMIP2 (sperm microtubule inner protein 2)
- PDE4D (phosphodiesterase 4D)
- DOK6 (docking protein 6)
- ACSF3 (acyl-CoA synthetase family member 3)
- CNST (consortin, connexin sorting protein)
- GYPC (glycophorin C (Gerbich blood group))
- PLPPR1 (phospholipid phosphatase related 1)
- CALHM4 (calcium homeostasis modulator family member 4)
- FA2H (fatty acid 2-hydroxylase)
- DLGAP1 (DLG associated protein 1)
- RXFP2 (relaxin family peptide receptor 2)
- ROBO2 (roundabout guidance receptor 2)
- PPARD (peroxisome proliferator activated receptor delta)
- MSRA (methionine sulfoxide reductase A)
- CHL1 (cell adhesion molecule L1 like)
- SGCG (sarcoglycan gamma)
- C12orf42 (chromosome 12 open reading frame 42)
- ADCY8 (adenylate cyclase 8)
- CDH13 (cadherin 13)
- LINC00540 (long independently transcribed non-coding RNA 540)
- RSPO2 (R-spondin 2)
- TESK2 (testis associated actin remodelling kinase 2)
- ADAMTS16 (ADAM metallopeptidase with thrombospondin type 1 motif 16)
- CALCA (calcitonin related polypeptide alpha)
- PACRG (parkin coregulated)
- PTPRT (protein tyrosine phosphatase receptor type T)
- FLJ32955
- BMPER (BMP binding endothelial regulator)
- ABI3BP (ABI family member 3 binding protein)
- RWDD1 (RWD domain containing 1)
- RSPH4A (radial spoke head component 4A)
- PNPLA6 (patatin like domain 6, lysophospholipase)
- RBFOX2 (RNA binding fox-1 homolog 2)
- FOXP1 (forkhead box P1)
- TLN2 (talin 2)
- DNER (delta/notch like EGF repeat containing)
- RHOG (ras homolog family member G)
- TSPAN15 (tetraspanin 15)
- MEGF11 (multiple EGF like domains 11)
- CMTM8 (CKLF like MARVEL transmembrane domain containing 8)
- HTR7 (5-hydroxytryptamine receptor 7)
- GSTM1 (glutathione S-transferase mu 1)
- SGCD (sarcoglycan delta)
- CREB5 (cAMP responsive element binding protein 5)
- RBFOX1 (RNA binding fox-1 homolog 1)
- RRBP1 (ribosome binding protein 1)
- DENND1A (DENN domain containing 1A)
- LRBA (LPS responsive beige-like anchor protein)
- KPNA5 (karyopherin subunit alpha 5)
- TCF7L1 (transcription factor 7 like 1)
- CDCP1 (CUB domain containing protein 1)
- HNF1B (HNF1 homeobox B)
- PDZRN4 (PDZ domain containing ring finger 4)
- ROR1 (ROR family WNT receptor 1)
- GOLM1 (golgi membrane protein 1)
- SMG6 (SMG6 nonsense mediated mRNA decay factor)
- PRKCB (protein kinase C beta)
- BNC2 (basonuclin zinc finger protein 2)
- KCNAB2 (potassium voltage-gated channel subfamily A regulatory beta subunit 2)
- PLCE1 (phospholipase C epsilon 1)
- KAT2B (lysine acetyltransferase 2B)
- RAI14 (retinoic acid induced 14)
- LTF (lactotransferrin)
